Transcription factor: SETDB1 (SET domain bifurcated histone lysine methyltransferase 1)
Organism: Homo sapiens
Source: TFLink, small- and large-scale evidence (part 1 of 4)

Targets (11339):
RBM18, UNKL, UBR2, TIPARP, CDC20B, BAIAP3, VPS18, BCL9L, LZTFL1, CEP95, RFX5, PLSCR1, MRPL45, SYNGR1, PSMD9, PLK4, MEOX2, ZNF585B, EFNB2, GFPT1, KLF13, ZNF737, IFT27, PDRG1, TRBV18,
C1QTNF12, SLF2, WDSUB1, GGA2, ARL14EP, IQCK, GORASP2, ACBD6, CCDC142, IL6R, VPS45, DXO, SLC25A16, SRP19, KIN, ADAM20, CASK, ABCC4, WHRN, TUBA1A, THTPA, RBM39, CEP57, HSDL2, CNTN2,
CDH3, RAB3C, MYO9A, FKBP1A, U2SURP, RPP30, PROZ, CSK, CYTH3, KIZ, ZNF100, BACE2, HYAL3, MAFK, IPO11, GOLGA2, ZKSCAN8, PPP1R12A, VPS28, TJP1, HNRNPAB, PDIK1L, SLC15A3, RPL41, ARHGAP4,
GABPB1, BANF2, ORAI1, SARAF, BPNT2, RIPPLY3, RAPGEF5, ELMOD3, ZFYVE1, DENND2C, ODF2L, SLC26A11, SRC, CHAF1B, RCN1, ZCCHC4, FAAH2, VAT1L, PLEKHH3, TTC8, SLC30A3, RBM33, TMED5, B3GALT4, PRELID1,
RPLP0, STX7, ASRGL1, XAB2, PROS1, CDAN1, POLR2M, MYO1D, MAMDC4, MRPL15, TMEM255B, PPP4R3B, NUDT14, GFER, C1QTNF6, SCRN3, MAP3K13, GPR137B, UBB, TBC1D9B, NUP35, PCED1A, TRAF4, TMEM230, NSDHL,
RCL1, CASP9, TRANK1, IGLV10-54, KRABD5, C14orf119, RSAD2, BTBD19, LAMB3, TRAV18, AGPAT3, FASTKD5, ARG2, KIAA1586, SPMAP2, EME1, DBF4, SLC25A32, MYADML2, DZIP1, ATL1, SERINC2, NEMP2, THUMPD2, TIMM17B,
KDSR, MTERF1, ATP11B, BORCS5, MAP2, ARID5B, ZNF613, ASXL2, CD55, CYP2U1, RAB2A, HMG20A, DNAJC12, SETBP1, HHEX, SCYL2, PIGK, KCNK5, TM2D3, GRB10, MICOS10-NBL1, C2orf68, SYT12, COPG1, ERVFRD-1,
TMEM178B, ZNF461, NET1, TARS3, CALCOCO1, IGLJ6, GCSAML, UCHL3, ATF4, GOSR2, PCK1, CASP7, TLE2, SP5, LRIF1, SCARB1, KHSRP, TNRC6A, SLC38A8, ZNF140, ANKRD23, BTBD10, SLFN13, IL1RAP, SPEF1,
NEFM, SEPTIN11, FDXACB1, SYNJ2BP-COX16, CPM, SRGAP3, TCTN3, MFAP1, JOSD1, OVGP1, HELT, C4orf51, DZIP1L, HSD17B8, SFT2D1, KBTBD6, TENM3, MANBA, N4BP2, ANO4, CEP104, ARGLU1, DIRAS3, TRMT11, CIMIP2C,
NRBF2, ERICH5, CDC7, LAPTM4B, INTU, PYCARD, MCU, USP38, MDFIC, KYAT1, ZNF213, TMEM80, ABCB10, NOSIP, ZNF276, MORN4, INTS11, MIOS, SYCE1, RASEF, IQSEC1, PARP1, IFT46, AP1M2, FEM1C,
PRSS45P, ZNF304, MT-ND4, C12orf76, PTMS, CLN3, SGTA, PCF11, GATA3, TGFB1I1, POLK, DNAI1, CAPN14, GLIPR1L2, SLC8A2, NFE2L1, NOP14, SLIRP, CFAP299, HNRNPH2, PRUNE1, TANGO6, MAP3K11, MYLK3, CCDC91,
RASGRF1, ZNF543, ZNF138, ONECUT1, DNTTIP1, KLB, CCDC27, HSPA1B, ST20, PLCG1, SSC4D, FBXO24, ZNHIT2, RAP1GAP, NIPSNAP1, DGKG, ZNF460, DACT2, DDX59, CAST, C12orf42, COL21A1, EIF4E3, CSTB, EXOSC6,
CDKAL1, VPS13A, GRM8, PTPA, CYB5A, MEP1B, CLASP1, METTL21A, NHLH2, RBM26, PPIL2, PRELID2, PGAP6, DHX8, CANT1, ZNF605, YWHAB, STK38L, BZW2, BAALC, MRPL57, FBXW8, ARPC3, CEACAM7, UBXN7,
SEC31A, ARF1, IGSF11, YPEL2, FGF1, ACAD10, CRYZ, SERINC4, ALG13, CEP15, MAPK8, DZIP3, LZTR1, SEC61A2, LAMB1, OSCP1, L1CAM, GAPDH, RECQL5, PIP4K2A, HNRNPA1, SOX12, WNK1, AK5, DRC1,
OBSCN-AS1, NRP2, TTC9C, LCMT1, COPG2, RGS2, ITPRIP, TRAJ59, CYB561D1, ERN1, PSENEN, IL17RC, MLXIPL, CITED1, SIRT2, SERINC3, C3orf85, ATG5, BICD2, ZBTB5, RALGAPB, OR2V2, ANKRD66, C3orf38, CDH24,
TIAM1, ESPN, CYP2E1, DDX6, KSR1, ABRAXAS2, KIF18B, TRAPPC13, DGKQ, USP54, TUBAL3, CFAP410, PSMD13, PDSS2, C15orf40, IGLV3-22, CHRNB1, AKAIN1, NTNG2, LPIN1, HNRNPK, METTL25B, SYDE1, CRIPAK, LRP3,
ZNF572, PRRX1, OGA, GNE, PHF8, PTER, NCAPG2, RNF2, COA4, SH3BP4, NDUFAF3, ING3, CKAP2, VMO1, NAP1L4, SLC2A8, CHCHD1, BORCS7-ASMT, CES2, LOC730098, RRP1, MPC1L, CRTAP, PDHB, ANKRD27,
AMMECR1, C1orf216, NSUN6, DPEP2, NFATC3, CHERP, TSNAXIP1, FCF1, THBS1, CAPN12, SNAPC4, MTG2, ABR, MARCHF7, PALS2, RPL39, KIF16B, EFEMP2, BBX, SAMD14, UNC79, CLEC11A, PLRG1, CCNT1, GALNT6,
DPH1, RBM28, ZBTB40, EFCAB6, RIGI, BNIP1, SRSF11, TBCCD1, POC1B-GALNT4, ZNF430, ATP6V0D1, PCP4, LMTK1, ANKHD1-EIF4EBP3, ABHD16A, ATP2C1, GAS2L1, PLXNB2, ARHGEF11, ADPRS, TRIM5, ETFBKMT, APEH, DGLUCY, PCNX1,
FBXL13, AXDND1, LRRC46, UQCRH, CSNK2A1, SLC10A3, NEUROD1, XRRA1, ZNF689, GET1, KLHL3, PRAC1, EFCC1, PPARA, ZEB1, TUBD1, ICAM5, XKRX, SEL1L2, DDAH2, CALM2, RPLP2, EPHA5, TRIAP1, AKT2,
ACTN2, PSMD5, ZNF2, PCDHGB1, SLC66A3, ACKR2, FOXO3, IGLC1, PHC1, PPAN, PDHA2, KLHL11, GRK6, ZNF76, CLINT1, ARHGAP35, ZBTB32, TRIM37, ARHGEF9, KLF4, ST6GALNAC5, POLD1, PFKFB3, ANKRD26, MCM9,
BIK, SLC6A8, CNOT11, MANBAL, COX6A1, MRPL32, DNA2, CANX, PRKD2, TAF4B, HIF1AN, PRPF18, HLF, RABGAP1, ZNF808, EXOC3L4, CRABP2, FAM180A, KRT84, KTN1, SETD1A, SELENOI, ST6GAL1, CEBPG, CLUH,
ZFP64, AHCYL2, ALOXE3, C2CD4A, NFATC1, SCLT1, B4GALT4, FAM8A1, VPS26A, VPS37C, TUBA1C, RGS17, LANCL2, PHTF1, TEX22, UBE3A, OSGIN2, ADGRD2, QRFPR, UBASH3A, GUCA1B, FOXL1, DNAJB1, BCL2L11, SP140L,
DDX50, SCT, BRME1, HOXA1, PLEKHG2, RNF141, RIPOR2, DCUN1D2, CASZ1, ZMPSTE24, YDJC, NOL9, SYCP3, NPL, DPY19L2, TBC1D15, S100Z, ADRA1D, SLC10A5, DPP9, ITPKC, SNF8, DLX1, DNPH1, TRMT1L,
S100A10, FXYD7, ZHX3, EVI5L, GFI1B, CHAC2, ARHGAP31, ASIC3, RIPK1, MUC5B, EXOC5, CYP1A1, GALE, MRPS9, MAN2A1, SLC25A40, ZNF559, SFXN4, MMP13, MTRR, ATRN, ARPC5L, C8G, PSMC5, GRHL1,
PRAG1, USPL1, BARD1, IRF9, NFXL1, ESF1, SPESP1, GSTM4, UBQLN1, LYZL6, DHCR24, LEFTY1, AMDHD2, PFN2, SAMD13, CS, TMEM130, MRPS21, NEMF, MRPS34, MAML1, TMEM33, MED4, TRAPPC3, ANKHD1,
AMACR, SIPA1L1, ZFPL1, PIM1, GLRX, BASP1, PTPN4, SLC4A5, FAM20B, TRIM39, OIP5, ATP2B1, LIN7B, KCNA3, GATD1, KDM1B, LAMB4, S100A11, RHOQ, MIOX, IRAK2, CCNG2, ABI1, HLX, SENP8,
RUVBL2, CSGALNACT1, PLAG1, HOXC10, ZNF446, GIT2, TBC1D17, BEND4, WNT2B, SIRT6, PPDPFL, SFXN2, GNG10, ZDHHC3, KRT15, SMTN, METTL23, TBL3, ZFYVE9, FRMD4B, E2F5, LIG1, MTHFSD, TAB2, ZNF534,
MBD4, EXO5, RPL13, DIRAS1, DMC1, SLC25A23, HERC3, ITGB3, TMEM229B, STOML2, ZXDC, SCAF11, EHMT2, RSAD1, POLR3A, TDP1, CCDC167, PEX11G, SYT13, PET117, GAS1, SUSD2, DDIAS, RNF157, ZNF518A,
ARMC3, DUS1L, MYLK, FMR1, RRP1B, USP47, MT-ND6, ARHGAP1, COG4, SEH1L, LAPTM4A, FAM91A1, GSTK1, CHURC1, ARHGEF39, TENM4, SSU72, PEX14, RAD54B, RAB1B, ZNF691, CELSR2, COX15, SRGAP1, SMYD3,
FBXL20, AK7, PRPF4, CDC42EP3, AP2B1, ZNF212, CLPP, ATF6, CYP51A1, ST7, POMT1, BCS1L, ZDHHC20, PDCD6, MOCS2, COMMD8, OTX1, MAN2A2, ATP5MG, RILPL2, FAM50B, FBXO46, EXOSC8, PLXNC1, CKAP2L,
ATP13A4, INO80C, SAV1, ITPRIPL2, RPS10-NUDT3, C7orf25, SLFN5, IKZF3, MKNK1, PRKD3, PINX1, UNC13B, FKBP3, TRPT1, SPAST, KDM5B, UBP1, DEK, SUN5, GRPEL1, CPSF4L, ITSN2, ZNF174, TNFRSF10A, SLC39A1,
RAC3, MEMO1, MPHOSPH8, INO80B, RBPJ, UBE2G2, RFC1, PEX11B, CARD10, RGCC, ACTR3, TMED1, CCDC82, EIF6, PRIM1, TNK2, ZNHIT3, DYNLL2, TMEM44, NOXO1, SLC8B1, KPNA3, PHKG2, TTC27, SETD1B,
ACADL, GOT2, CREG1, TRUB2, MUS81, NOL4L, SOCS3, EXTL2, PGAP2, ZNF419, WDR62, TRAPPC11, APOBEC3A, EIF3A, RBBP4, SLC20A1, SHCBP1, ZNF385A, RHOA, EGR1, PDE8A, ZNF30, ABCE1, VRK3, ZNF287,
CHD8, EPB41, DKKL1, MRPL28, ZNF365, ERCC6L2, COMMD3-BMI1, CNTLN, ALX4, MVB12A, SNRPA1, FHAD1, RALGAPA1, EIF2AK1, PLAAT5, KLF6, PGP, NT5C3A, CREB3L2, MASTL, COMMD5, MAPK11, SLC26A8, MAN1A2, MT1X,
AQP6, SIRT1, RAB11FIP3, GRAMD1A, ZNF487, MACF1, PIAS3, PLD4, NLN, TRGV2, LACTB2, KRI1, STC1, NOM1, SLC11A2, RBIS, CYB561, CTR9, METTL3, SLC19A3, GABBR2, FGF7, TIMM21, FSTL5, MYPOP,
GNG5, RFXANK, LIPG, BORCS7, CMTM7, ADAM12, TGFBR1, SQLE, FNDC8, CBR3, ZNF843, EIF3G, FRG1, ZKSCAN7, ZBTB11, KIFAP3, ATF7, POU2F1, ZNF436, SLC6A20, TANK, TRMT10A, MAPRE2, TBP, XPR1,
WASHC4, HOXD12, RNF32, GIMAP2, PLPPR3, RAB4A, GEM, UQCC4, DCAF8, ALDH6A1, TEX19, ZC2HC1C, RNF220, DBR1, TELO2, DENND4C, TCTA, OTUD7A, ACBD4, ZNF37A, ZNF32, KLHL32, DOCK7, RND1, AP1B1,
PRRT1, JPT2, NUBP1, ZFP37, SIX2, FAM228B, MICU2, WWC2, DYNLRB1, MAGIX, KCNG2, FADS2, MRPS27, PYROXD2, RAD52, RNF149, RALY, MINDY4, TBL1X, TRAPPC4, SNX9, C4orf46, CACNA1S, ODR4, MNX1,
BACH1, TRAFD1, IPO7, C5orf34, TMEM62, NUDT9, GAL3ST4, TRNT1, MYO19, CDKN1A, SYNJ2, THUMPD3, CPOX, NSD1, MYCBP, SFT2D2, MT2A, IRGQ, UCHL5, PPM1K, C12orf57, CSDE1, SUPT20H, SMIM10L2A, ELMO2,
PDE4B, BCAS3, GPT2, PTGR1, PPME1, RPL36A, SUGP2, POLDIP3, KIFC3, ZNF544, ADK, NANOS3, DHX16, FER, BCHE, GNPDA2, LRRC9, LIAS, HACL1, BCL7A, TECR, DHX38, ZNF230, RMND5A, CSRNP2,
FMN1, CFB, CIRBP, H1-5, CDK12, ZNF630, SCRN2, WDR86, EI24, RBKS, SNRNP70, ABHD6, PTPN6, CSMD3, RABGEF1, TRIM47, PDHA1, KRT6A, MED15, MRPL58, SLC16A7, EIF2A, WDR73, CYP26A1, LRRC8B,
FBXO33, EBAG9, SPNS3, POU5F1, ZNF862, USP1, CLYBL, RBM38, FRS3, BLVRB, HNRNPDL, TACO1, ILF3, QPCT, UPRT, ZNF343, CEACAM16, SPG7, TEAD1, ZNF566, DCP1B, LYRM2, NDOR1, VCAN, USP37,
SND1, ANAPC16, PIGX, ACTR10, ZNF33A, ZNF324, SLC25A19, NSMCE4A, C21orf58, ABCF3, FEZF1, LMF2, NSRP1, TSEN2, CDKN1C, MLXIP, PPID, GNMT, ALDH1A3, R3HCC1L, ACAT2, PILRA, C1orf122, DNAAF9, GGCX,
CAPN13, KCNH4, KREMEN2, PPP1R9B, TYSND1, PSMB2, GATA5, SPECC1, RGS7BP, PCDH17, PRRC1, CTPS1, NAT1, CHLSN, NUP43, CUL5, QRSL1, LGR5, LRFN4, ZNF740, ETFB, STAT1, ORC3, RESP18, CEP170B,
OSTC, CASP8, ZCCHC12, TMEM258, SLC35B1, FRAT1, ZNF443, BOLA1, SERF2, TENT4A, ERMN, GAMT, PHF5A, HSP90AA1, IGHMBP2, RNF20, SPTBN4, STK31, PLEKHF2, RNPEP, FGD4, EIF5A, NIPSNAP2, PLAAT1, DCK,
FASN, OSBPL11, GIT1, BLOC1S5, CD164, EID1, PRDM10, ZNF501, SH3BGRL2, ACOT13, WWTR1, ACRBP, NDUFB4, UBE2C, POLRMT, IGLV1-47, RNF212B, CLHC1, ARSD, EME2, NDUFA2, CIAO3, TKT, ILK, NEURL4,
EIF3I, ELL2, PRRC2B, MIB2, MTERF3, OBSCN, ZNF850, OXR1, KLHL26, SMG6, STK3, RARS1, RPN1, DHRS3, ANKRD18A, COA1, GMPPA, SNX6, PTPDC1, EFNA5, CCDC166, LRP8, TGFBR3L, PIBF1, UBE2F,
TOMM40, TCF15, CWC27, TMEM240, LMBRD2, SPPL2A, MICAL3, ZNF697, FGFR2, KIF2C, DEDD2, PAX6, LCE3A, SMYD1, FOXO6, IFT56, RNASEH2C, MBIP, TAF1C, ELP4, CABIN1, ZFP57, ECM1, MCAT, PRPSAP2,
NMRAL1, TMCC1, S100PBP, ZNF221, CDYL, ELOA, MDC1, IQCH, MDH1B, KLHL2, RFX1, FTCD, CDC42SE1, KLF10, SNAP47, FLVCR1, ST7L, TPM4, SMDT1, NUDCD2, DYRK3, OSTN, NFIX, GAB2, PTRH1,
WDR77, LHX6, ABHD17A, MYC, MCM7, NFIL3, DEAF1, PPP2R2A, PNPT1, PHGDH, RHOH, NOL4, NKIRAS1, RPL13A, ERRFI1, GLB1, ING2, TBC1D14, TRIM36, NME2, CHCHD3, DDX42, ST8SIA1, NFKBIZ, KLHL42,
TOLLIP, SPNS2, VMA12, CCDC89, DET1, POU6F1, ERMARD, ADAM15, RPL18A, FNDC10, LAGE3, RAB13, TFPI2, TCAF1, KRTAP7-1, MAFB, PAK1, KDM8, ZNF524, SH3GL1, ZFR2, NECAP2, MPV17L2, FLT3LG, ABCD1,
C5orf52, ITPR3, MTUS1, RPIA, MEGF8, TTLL3, CARHSP1, PPM1G, FBXL6, BMP8A, THAP12, GEN1, TMEM91, UHMK1, LSG1, EVA1C, ZNF14, NCAM1, ANTXR2, MRM1, ABHD3, GSX2, ACOT6, YBX3, ANGEL2,
VMAC, FBXL12, WIPF2, BLOC1S2, IMPDH1, DTNB, TRIM31, NICN1, STAM, BZW1, NRDC, SGCB, ANGPTL4, SETMAR, IQUB, POLA1, DNAH14, BRD1, MIS12, BORA, QTRT2, RPA2, PFDN1, BRWD3, CDK18,
SNAI3, USP15, PNO1, HEATR1, AFMID, SEMA5B, ATAD3C, GNAI3, MIDN, INTS7, DOCK5, TMEM131L, DHX35, PALS1, CAPS2, ANO6, BTN2A1, FAT3, CDK5, MYO18A, APBA3, SLC36A4, AMZ2, GMNN, C14orf39,
SEPHS1, COPB1, ING4, CDK1, POFUT2, KCNT1, GRAP2, SLC30A4, TDRD9, TXNDC5, MTTP, GIPC1, KLHDC3, CMC4, OXSR1, DNAJC3, DCTN3, HRAS, SDHA, SLC25A36, MS4A7, CASP4, IGSF8, MAML3, USP22,
BAD, TMEM191C, MDP1, ERCC3, CCDC188, HELB, TBX6, RAMAC, CMC2, LYST, FHIT, NOA1, NCAM2, MYH14, GPATCH11, DPEP1, ADAMTS9, LRRIQ3, TM2D1, RGS12, COX8A, RTCB, KIAA1671, FNDC3A, IRAK4,
SENP3, RNF41, ST6GALNAC2, RPL23, MAP4K3, TMEM234, H2AC7, ARHGEF4, WDR75, IL12A, WDR45B, CEP250, C1orf53, CEP63, NEIL3, LMNB2, GMPS, DMXL1, LOC112694756, TMEM95, SRSF1, ENY2, LAMC3, EBF1, NUP188,
ZNF226, CCDC120, GFPT2, OGFR, FAF2, FIZ1, ZNF135, PIN4, STMN3, TRBV20-1, STK4, ARL6IP5, KIF25, CDK13, FBXO25, NDUFB9, MRPL13, ZNF197, MAFG, ZMYM4, TPRG1L, POLB, COX6C, ARL1, GNB1,
ADPGK, CTDSPL, SLC3A2, ACOX3, MOB1A, PEX11A, BABAM2, RHBDD1, PM20D1, TSHZ1, TRIM35, ELMOD2, EPHX2, ARID5A, SPATA12, HPS5, ASCL2, SANBR, JMJD8, C5orf22, ZNF440, ISYNA1, ARL13B, ADAMTSL5, C2CD4C,
SOAT1, ACAT1, TPMT, L2HGDH, GUCY1B1, PPP2CA, STX1A, RYBP, STK32B, C17orf75, PSMC1, SMARCB1, HASPIN, PLEKHA3, MCM2, CEP120, MAFF, FBXO15, TAP2, SLC4A2, ZNF493, MBOAT4, ZNF225, GSTO1, NUP160,
RAB39A, TSN, TOR1A, SYPL2, PACSIN2, ASF1B, PNPLA6, ZMAT3, GMDS, TULP4, MPV17, CERKL, CMBL, THRAP3, TBX18, NCR1, SMARCC2, CHST12, CCDC51, ZC3HC1, CENPW, SLC46A3, CNIH3, CCDC17, AGPAT5,
PLD6, FAAP20, EFHD1, TEX55, CCSER1, DENR, FAM149A, VN1R2, MYH9, CHM, DNAH10, SPRYD7, HAVCR2, LAD1, METTL4, LEP, SCLY, DLD, SGK1, KIAA0753, FNDC1, FBXW11, FOXP2, TIGD2, DOP1B,
RACK1, ODC1, NFYC, ZNF12, HTATIP2, SKAP2, SLCO5A1, HINT2, ISCA2, HPS3, ANKRD13C, AP4M1, ARSI, SLAMF6, MKRN3, DNAJC21, HEY1, TNXB, SCAMP3, PPP1R21, MAGEH1, ARF3, YKT6, ORC4, DR1,
TRMT13, PLB1, DUSP4, SIM2, PKHD1L1, COPB2, C6orf132, COLGALT1, RNF207, ARHGAP42, PLOD3, CARD9, UXT, RNFT1, RPF1, CSTF3, TIAL1, GPR78, HYCC1, MKS1, SFN, GK5, CNOT8, SHROOM4, FERRY3,
PBXIP1, ESAM, CTCF, SORBS3, C8orf82, RNF19A, CCDC13, CBY1, ARHGAP18, TTL, GOLGA5, TUBB3, ZCCHC14, ZMAT5, ATP7A, MRPL54, CDON, ABCD2, NADK, SF3A2, BLOC1S6, COA3, FZD1, RBMX, PPCS,
TDRKH, NEK1, ZSWIM3, APBB2, TGFBRAP1, PPM1L, COPE, HNRNPA3, BCAS2, UBE2D4, CXXC5, MTOR, SHBG, DOC2A, UST, SLC22A31, UBAP2L, ARL15, PGRMC2, ZNF625-ZNF20, NAIF1, ATAD5, MRPS6, CCDC174, PPM1H,
PDS5A, PDZRN4, ANO5, GARIN1B, DYNC1I1, DPY30, DCLRE1C, MYOM2, ZNF718, TMEM242, ZNF320, NUP205, CD22, ZSCAN1, DHDDS, SSH1, CSNK1D, CDCA3, CASP3, KMT2C, LRRFIP1, C2orf69, PHF10, GSTP1, TRIM66,
REV3L, MESD, YAF2, KDELR2, FBL, SRP54, KIF5B, NUDC, ANXA2R, PRKAR1B, CACNA2D4, CEP192, AKR1C3, PRR15, ARHGAP25, STAT5B, CNTROB, LIF, CD58, MOSPD2, PDF, ADGRF4, VLDLR, ABHD12, ZDHHC6,
ANKRA2, NALF2, COQ8A, GPN3, ATG4B, SINHCAF, SOX10, LTBP4, ALDH5A1, ZFTRAF1, FAF1, RHPN1, KANK2, TENT5B, TMEM106B, PEX3, YJU2, IREB2, CBLN1, DNAJB2, SELENON, TRIM46, GDPD2, SGSH, YPEL5,
RHBDD3, NCOA4, TRABD2A, SOX7, TEFM, TTLL9, TKTL1, SUN2, RHCG, CNOT6L, SMU1, SASH1, PCM1, FAM167A, PCYT1A, NCOR1, ZBED6, SDC4, KCTD2, DUSP11, NICOL1, ATRIP, AP5M1, DCAF16, PEBP1,
GABARAPL1, FAABTP, CDIPT, ZNF417, MCM8, ENOSF1, ZNF429, SPTAN1, EPS15, LIN9, ZNF449, SPTB, STT3A, ZFX, LONP1, RSRC1, RINT1, GDE1, CENPH, BPHL, PRRT1B, LIAT1, TOGARAM1, PIKFYVE, CDK2AP2,
PSMC2, MACROH2A1, TMEM25, TENT5A, CYB5R4, NQO2, GHR, CBX3, ZNF684, RTL10, ZNF189, SPHK2, RSPH3, SMC5, ECI1, BTG3, ZNF532, NUTM1, WNK2, SOS1, HDAC6, TLCD4, NAA60, TRAPPC5, CFAP161,
TOM1, RCN3, CACYBP, LRIG1, NT5DC3, SLC66A2, ZNF569, RIT1, ADAMTS8, EPS8L2, PSMC6, RNF187, TTC23L, LZTS3, TADA1, TRA2B, CLSTN1, MTARC1, WEE1, TSPYL1, BNC2, GLYATL2, PDE4C, CCDC63, ENGASE,
MRPL18, KPNA2, KDM3B, GDAP1, TRPV2, NCK1, NFU1, PI4K2B, RBFA, C6orf120, KRT8, LIMCH1, C2CD4D, KMT2E, TMEM170A, GJB5, RFC4, PPP1R3C, ZNF772, ZNF148, SMARCAD1, CEP78, TRPS1, RNF216, BAP18,
WIPI1, PGAP3, CCT6A, ENPP3, HNRNPUL2, FAM117B, SIGIRR, SFR1, SACK1D, CDCA4, OGT, LIFR, NAV3, CSTF1, ABCB8, FAT4, SPTLC1, PGM2L1, TRAIP, ERCC6, KCNK15, NPM1, PTDSS1, MSI2, SLC9A2,
CARM1, PCTP, EML4, GPATCH1, ZNF281, ASAH1, ZDHHC21, LMTK2, PSMD6, RGS3, NSD3, PAAF1, FBXO27, IDI1, BMP1, FUBP3, CT62, WRNIP1, KIFC1, RUNX2, SCRT2, BRAT1, AKAP7, TRMT44, TMBIM4,
TMPRSS9, ZCCHC9, IFT80, PCDHGA2, APOC2, ANKRD9, TMEM64, SAP30BP, POLR2G, ZNRF3, MTRNR2L1, KPNA5, FAM220A, TSNAX, C1orf174, TRAPPC2B, ZNF790, RPL10A, RDH13, PCDHA2, MSANTD3, ZC3H12D, TMEM232, RPL9, SLC7A6OS,
PDE7B, TSPAN13, SOST, ENG, GRAMD1B, SLC39A10, COL13A1, IGLV3-1, ZNF549, ACP5, TMX3, LAYN, ZNF547, VANGL1, LCP1, SMIM10, RER1, ZYG11A, AP2A1, SLC35F5, MIMS1, CCNYL1, CCDC112, CHCHD7, USP18,
TERB2, TOMM34, HDAC2, MAN1A1, CARMIL1, VCP, SORT1, FUCA2, NUAK2, IFITM3, DRAXIN, ZNF215, GEMIN6, GTF2I, ABCB9, OR2AG2, CABLES1, ARHGEF12, RABIF, FBXO2, CTH, ZKSCAN2, ALG8, PLAC8, NME7,
GPM6A, C4orf33, FNBP1L, ZFAT, GRM4, CNPY4, LCN2, SNN, CCDC77, KCNH1, MRPL22, GXYLT1, MBLAC2, PSMB9, TM7SF2, P3H4, C22orf31, NDUFA9, API5, HSPA4, UBR7, SETD9, PDK2, ZDHHC24, PCBD1,
LIPA, RALGAPA2, JAK2, HEMK1, NUTF2, PLCE1, PRKCA, ACTN1, SMC6, ZNF441, DNAJB5, MSMO1, C22orf23, RBM22, HGSNAT, AGFG2, ATP5F1A, GINS1, SLC35E1, ST3GAL5, YY1AP1, MNT, ETNK1, SLC71A3P, EEF1AKMT2,
STK10, ADAR, PMEL, IGF2BP3, RFNG, C2orf72, KPNA6, NSFL1C, TNPO3, CDC50A, DHX30, TSEN34, PTPRU, SCYGR1, CASKIN1, RETREG2, EPS8, MTM1, PTCH2, ANXA5, SATB2, AFF4, SPAG7, EHBP1, ADGRE5,
CTSB, PANK1, DPH7, CCDC194, MYL5, NAA30, PPP6R2, SEL1L3, NCAPG, AKAP9, DRG1, NPHS1, SMARCA1, ETS1, CELF2, TOP2A, VAV2, TNFRSF1B, POU2AF1, CALCRL, MMP11, IL18R1, ZSCAN30, ELP3, LIN54,
RAD23B, GTF2E2, FGD6, STX16-NPEPL1, HABP2, PPP1R26, SPRED1, NIPA2, NCBP1, PHOSPHO1, MICAL2, CCDC88C, PRSS23, DAXX, MPP2, DLX6, ZNF202, ZBTB1, GORAB, SNAPIN, IL2RB, GCSH, SPATA2L, GTSE1, SS18,
RPL27A, GSC2, RNF113A, ST3GAL1, ZNF688, MSL1, RBMXL1, SEMA6D, SVOPL, ZFP28, MTCH2, BCL10, TMUB2, GCN1, TXN2, GARS1, NSMF, SLC35A2, GNL2, HELZ2, ORMDL1, FLYWCH2, CFAP300, MRPL48, CHUK,
MARK2, COMT, ZNF223, EFHC1, NCOA3, CSAG1, ADAMTS10, ARPC4, ISCU, CCDC90B, DGKA, NGRN, TOMM40L, MED8, MTHFD2L, TK2, ITGB4, PUF60, MATN4, NKAPD1, SUCLA2, ZNF528, PRKAB1, TIFA, GNG13,
CD163L1, SLC45A4, DNM2, USP19, KIF19, TCP11L1, KANSL1L, PLXDC1, CFAP298, SYNPO2L, RICTOR, SLC22A23, MALSU1, AGAP1, TMEM50B, C19orf38, CEP290, MIGA1, TLN1, MIPOL1, TRAP1, PREB, APC, ATP10D, LRPAP1,
RETREG3, SLC19A1, RIOK2, LRPPRC, GAS2, CORO2B, DNAJC10, HAUS5, HAUS3, ZNF575, ZNF286A, TAX1BP3, PRPF19, LETM2, ZFHX2, KLHL10, TATDN1, C5AR1, AEBP2, BRPF3, TMCC3, CCDC92, B4GALNT4, JPH2, NR4A2,
LYPLAL1, HOXC6, SYAP1, B3GNT5, ALKBH2, POLR1G, MOK, ZNF860, DDIT3, MYH10, CCK, PACC1, C11orf21, F2R, RRAGC, DDB2, KRAS, CRYGA, TBC1D10A, EXOSC2, DSG2, ULK2, GEMIN2, SGMS1, SUPV3L1,
PRKRIP1, COL2A1, LHFPL2, YES1, PHLPP2, RBBP5, SPMIP9, ZNF785, DAGLB, NCOA5, RBMS2, RNF5, ZWINT, METRNL, PLEKHG3, ALKBH6, SLC44A3, THAP2, UQCC1, IZUMO4, CFAP157, PTPN2, AQP1, CFAP58, PDE4A,
TMCC2, MELTF, RIMS4, GPC6, CLDND1, EIF4B, HDHD2, ZC3H10, ZBTB45, EMC3, SVOP, GSTA4, TFAM, PXDC1, POGLUT3, ZNF800, PPRC1, LRFN3, RAB40B, ALLC, PDCL, FASTKD2, WIZ, IL20, FTCDNL1,
ATP6V1A, PPP1R3D, IMPA1, CHMP7, CEMIP, PRICKLE4, FUT6, SLITRK5, CERS4, DFFB, EDEM3, CFAP52, STIMATE, MEA1, PRPS1, IRF2BP2, EIF2B3, DORIP1, PTK2, NELFCD, ZNF781, NDUFS4, ZNF571, SYNGR4, KCNAB2,
EBNA1BP2, TXNL4A, ZNF582, PPP1R16A, TRIM15, KIAA0319L, TIGD7, PLA2G12B, TBC1D1, BCAR3, MT-CO1, ZC3H7B, STXBP5L, IFNB1, CSF1, SLC25A28, B3GNT2, NEIL1, ECT2, CALML4, CNP, TMEM41B, WDR27, SLC12A4, CLTC,
BARHL2, ZC3HAV1, GTF2B, PPP2R5E, TMCO1, TXNRD3, PLTP, CHAMP1, CCNL1, GHRHR, KASH5, FAM124A, TMEM37, LASP1, ZDHHC23, IFI16, TRIR, RANBP9, BRCA2, PPP3CC, ZC3H18, TMEM245, RFWD3, ZFYVE19, ARHGAP21,
ZDHHC5, GRIFIN, NKX3-2, CRAT, NOTO, PLA2G12A, SLC15A4, FAM89B, BIRC2, PIGQ, HIVEP3, MKRN1, TTLL4, TP53, DESI2, ANKRD39, NXPE2, PIGH, MTRES1, HUS1, BUB1, CCN5, FJX1, DCP2, NDUFS6,
HPX, DRG2, TRAK2, LRP5, CCDC28B, HIP1, WDR25, STX8, SCARA5, NAT10, RIDA, TMTC2, CALCA, TMEM114, RASSF7, RCCD1, BRMS1, CAMKV, TVP23A, POLR2D, TBK1, ATAT1, SLC12A2, KIF22, GRK4,
PRR14L, SPAG9, SMPD1, RASA1, ZNF277, ZNF296, SLC4A9, MT-CYB, SENP7, PCLO, WDR41, RPL14, ARID4A, ANGPTL8, CMTR1, EYA4, ZNF681, CDCA5, SPAG5, C11orf91, HYPK, TMEM143, REEP6, TRIM33, SNX2,
RPL31, TENT4B, ATP5MF-PTCD1, KYAT3, ZNF564, NRSN2, C16orf86, CHST10, CAB39L, AMER1, CNOT1, SMAP2, ZNF839, MRPS17, OLIG2, COL1A1, TRIP6, ALG9, EIF4A1, PPT1, MIF4GD, KIF26B, ZBED5, GLYR1, APH1A,
RANGAP1, LOXL3, CCDC169, GPRC5A, MYO9B, KICS2, ACP2, HECW1, CSPP1, B9D2, COL22A1, OPN3, RIOK3, COL18A1, NDEL1, E2F2, ZKSCAN3, CHD1L, PYURF, FREM2, SRFBP1, STK32C, RTL8A, DLX4, NECAB3,
TRPM2, PPIC, GRINA, PIK3IP1, TULP2, DCXR, ZNF558, NARF, CENPK, AURKC, ZNFX1, SH2D7, CDC123, IP6K1, COMTD1, SNCA, RIMKLB, AKR1D1, LAMP1, ANAPC4, ZFP14, LNPEP, MSH2, RNF225, CKS2,
ZNF836, ZCWPW2, GCDH, CENPT, OTULINL, AP1G2, MAP9, ZNF687, LRRC61, VWA8, MACROD1, PPP1R8, SLC25A20, AARS1, DHX29, RNF138, MFF, EXOSC3, CKLF, XRCC2, AP4B1, FAM76A, LRRC8D, MXRA7, BRWD1,
CEP162, NPLOC4, RIC8B, FN3K, GALNT14, CWC25, NOP10, ANXA4, GANC, RNF139, RNF43, TUBGCP6, ACTG1, GOT1, STUM, PSD, COLEC11, LRCH1, ZNF300, GMFB, ZNF845, SLX4IP, PDE11A, SULT1C4, BMPR2,
CARF, SETDB1, USP9X, TNFRSF21, TMEM176A, TPI1, MOAP1, FAM86C1P, NFKB2, ADD1, ARL16, MAVS, TXNDC11, CDC42EP1, SLC25A25, USP39, STK26, HLA-DOA, MAPK8IP3, CALHM5, SREK1, PSMA1, GCC1, FN3KRP, KAZN,
C10orf143, RWDD2B, MMP24, INTS12, UBQLN2, FBXL5, STRADB, TUBGCP5, MBD3, PCDHGB6, ALOX5AP, KNTC1, BDH1, CENPP, PALM3, NRF1, RAB3GAP2, TMEM182, THBS3, TRMO, C10orf53, KDM7A, BEX4, RMI1, PARP12,
CD44, G3BP2, IKBKG, DEPDC4, LRRC56, EXOC4, SLX4, CYP3A5, ZNF395, SGCE, RASSF5, GID8, ZNF496, OGG1, UROD, CCDC107, ATP5PF, CYTH2, OARD1, WBP4, DNAI3, IPO13, ARHGDIA, FBXO31, EPC2,
MED10, SETD3, ZNF728, SFXN5, SUCLG1, FOXC2, CDCA2, CEP43, ZFP36, NPRL3, ATP23, KIF9, FLAD1, HSPB3, ERVMER34-1, PSD4, ZNF577, BAG1, CATSPERE, ZIC2, IL5, R3HDM1, TACC3, STPG1, MAGED2,
METTL15, GPR162, SLC25A12, SEC23A, KEL, RFX3, MYO1H, MNS1, ZNF770, LIMA1, MAP2K6, C22orf46P, MFSD1, CCDC126, IFI30, CDK16, MOB4, KIRREL3, CHEK1, MKKS, HS2ST1, METTL14, RAP2B, MCOLN2, HNRNPLL,
ZNF652, CDC42BPG, EPS15L1, HAUS6, VPS13D, DHRS13, SPATA4, KIF3A, THAP4, TTC38, GPR39, KCNB1, BACH2, GPX4, CCNE2, RSF1, SECISBP2L, NPY1R, SAR1B, KIF23, DSC2, CHKB-CPT1B, NLK, SLC31A1, CCDC9B,
VEGFA, SEMA5A, METTL6, H1-4, SDHAF2, NHP2, LY6G6E, COA5, CMTR2, ATP8B3, PGM1, ZBTB44, PATL2, PAM, NDFIP2, GALT, TMCO4, TEPSIN, ANKRD13A, ROR2, HMGB1, CALM3, CLCN3, ADGRA3, EXOSC10,
HOOK2, TMEM250, TRPM7, WIF1, ZSCAN32, TCP11L2, RHBDF1, AKR7A2, TTLL1, ALG1, CLASRP, NEK11, KLK15, ADORA2A, UBR3, GPS1, UBE2Q1, WDTC1, UBIAD1, CCDC88B, ERBB3, SHANK2, SENP2, CCDC152, PGBD4,
SHISA5, TRERF1, ATP8B1, PPM1D, WDR74, C8orf88, NEK8, MTCH1, ZNF789, CCDC184, OSGEP, PRAP1, ZNRF2, TMEM126B, KGD4, EPG5, ADAT1, ABCA4, FAM177A1, NDUFA11, DENND4B, ANKS1A, TCP1, PRIM2, POU2F2,
RPL5, FBXL14, GMPR, SRCIN1, RUNDC3A, ZCCHC2, UFL1, GPR3, CCNA2, URI1, PCDHB15, B4GALT1, GTF3A, ABLIM2, ZNF587B, LSR, KDM1A, MAB21L3, NFE2, BICRAL, DYNLT3, PIGM, CYP27B1, SEC16B, LSM10
